Organism: Homo sapiens
Source: ChEA3, GTEx co-expression library
Content: the 300 genes whose expression follows the factor's most closely across GTEx samples

Co-expressed genes (300):
NF1, ZNF621, CEP170, ZNF24, RCBTB1, SEMA6A, USP49, ZNF708, SRGAP1, PXK, HMBOX1, FMNL2, STK24, ZSCAN30, ZC3H7B, SPAG9, PLEKHH1, BAZ2B, CLTB, CPLANE1, ZNF451, JUN-DT, ZFYVE16, RPS6KB2, FAM218A,
TBC1D10A, ZNF397, GALC, ATP8A1, HEG1, ZNF664, TRIM44, EIF6, IL6ST, MED27, MPP7, PLP2, SLC10A3, ZNF334, LRRC8D, ST3GAL5, ACVR2B, RNF126, TLCD5, MLH3, CEP290, FBXO42, GID8, RBM42, JAG1,
PCDHA10, MDM2, ZNF302, PDLIM2, EEFSEC, PPP1R13L, RTCB, ZNF737, LDAF1, TENT5B, PHEX, LINC01285, FRAS1, SDC1, ZFPL1, RAB1B, ARHGAP21, SEPTIN2, ZNF536, SLC35A5, SMARCA5, ZNF260, SEC62, MOB2, SCARB2,
TRIM29, PIEZO2, ARF5, EPHX3, ZBTB7B, LINC01787, DGKA, GJB5, NRBP1, SMARCC2, SACK1C, NOTCH3, ZNF154, REEP4, NDEL1, KIF6, CERS3, HECW2, ZNF37A, POLI, ST18, PCDHA7, INKA1, SHROOM4, FAM110A,
GJB3, DRC8, ATG4C, ZDHHC2, ARHGAP12, ZRANB2-DT, KIDINS220, NUFIP2, ZNF750, TREX2, LYPD3, SERPINB5, PRRG1, TMEM79, UBAC2, SACK1G, RAPGEFL1, CCDC12, CNTN6, PAFAH1B2, PERP, SH3GL1, GPR87, PGLYRP3, PKP1,
PHLDB3, IRX4, KLF8, PKP3, EFNA3, LINC00609, TPRG1, FANCE, JUP, ULBP1, GMFB, CAPNS2, KLC3, NIPAL1, ATR, CDYL, RHOBTB3, TRAM1L1, SRD5A1, CYP4F22, LAD1, BNIPL, NECTIN4, NKIRAS2, SERPINB8,
APRT, KCNK6, AP2B1, STIM1, GSDMC, UPF3A, ADGRF4, CADM1, TMEM134, PLEKHN1, RPLP1, IL20RB, IL18, NAPRT, SPTBN1, TRIM2, EFNA5, ZNF415, NTF3, SPRED1, KLK11, JAK2, SPPL3, TMEM184C, HELZ,
METRNL, CCDC88A, ADAM10, SYT14, ARF6, MARCKSL1, ZNF398, TMTC4, CHST6, COLGALT2, ANKRD35, FUT8, DSC3, KCNK7, GNA15, COXFA4L2, LIG4, MAFB, SULT2B1, TMC7, ZNF221, CENPP, TJAP1, RDH12, SLC2A4RG,
NUCKS1, TCF4, SLC39A2, RXRA, NCCRP1, ABCA2, CACNA1D, BCL7C, TINCR, PYM1, ZNF226, ZSCAN23, PRTFDC1, TDRP, ALDH3B2, SBSN, LUADT1, RDX, SLX9, EPM2AIP1, ZNF738, PRTG, SDR9C7, UNC93A, TP63,
GPR107, CCDC6, STARD5, TMEM144, SNRPB, POLK, DTX4, ZNF680, FCER1A, DENND4A, EVPL, MRPS31P5, DLX5, PIKFYVE, FRS2, IFIT5, LINC02560, BICD2, NAV3, ABT1, LY6S-AS1, ACAD9, NR2F1, ANKS6, SLAIN1,
SLURP1, GPR157, THOC6, PTAR1, EIF1AD, SETD5, NIPAL3, CEP97, RRM2B, RHOD, GNA14, CCP110, DUSP7, ATN1, DYNC1LI2, HMCES, IL17RE, KLF5, KLK8, TMEM209, PSMG2, LCA5, APP, ASCL2, KLK7,
IFT80, TGM5, MTCL3, ADD3, ZNF326, C5orf46, DOCK4, ZKSCAN7, PPDPF, CBLC, NR2C2AP, ACER1, QKI, HS3ST6, SDR42E1, PTK6, ZNF703, TNRC6A, MTERF4, BHLHE41, NKX2-1, DENND5A, AGPAT4, CNTNAP4, GRHL1

Transcription factor: ZNF608 (zinc finger protein 608)
